# viable spheroid vegetative cell

Organism: Schizosaccharomyces pombe
Source: PomBase single-locus phenotype annotations

A cell morphology phenotype in which a vegetatively growing cell is viable, and shaped in the form of a spheroid. In spheroid cells, there is much less difference between the long and short axes of the cell than in wild type. Spheroid cells may shorter than normal, with approximately the same diameter as normal, or they may be enlarged.

Genes whose perturbation gives this phenotype (52):
- asp1 (inositol hexakisphosphate kinase/inositol pyrophosphate synthase): asp1-delta1 (partial_amino_acid_deletion, Knockdown, microscopy) PMID:10388810
- atd1 (aldehyde dehydrogenase): atd1delta (deletion, microscopy) PMID:23697806
- cap1 (adenylyl cyclase-associated protein Cap1): cap1delta (deletion, microscopy) PMID:23697806
- cdc42 (Rho family GTPase Cdc42): cdc42-T17N (amino_acid_mutation, Overexpression, microscopy) PMID:7597098
- ckb1 (CK2 family regulatory subunit Ckb1): ckb1::ura4+ (disruption, Null, microscopy) PMID:8264625
- clc1 (clathrin light chain Clc1): clc1+ (wild_type, Knockdown, microscopy) PMID:23977061
- cpp1 (protein farnesyltransferase beta subunit Cpp1): cpp1delta (deletion, microscopy) PMID:23697806; cpp1delta (deletion, microscopy) PMID:10617635
- cwh43 (glycosylceramide biosynthesis protein): cwh43delta (deletion, microscopy) PMID:23697806
- efc25 (Ras guanine nucleotide exchange factor efc25): efc25delta (deletion, microscopy) PMID:23697806; efc25delta (deletion, cell growth assay) PMID:9256078
- gms1 (Golgi UDP-galactose transmembrane transporter Gms1): gms1delta (deletion, microscopy) PMID:11447596
- imt2 (mannosyltransferase Imt2): imt2delta (deletion, microscopy) PMID:23697806
- kin1 (MARK/PAR-1 kinase Kin1): kin1+ (wild_type, Overexpression, microscopy) PMID:14596912
- mae2 (malate dehydrogenase Mae2): mae2delta (deletion, microscopy) PMID:23697806
- meu29 (protein meu29): meu29delta (deletion, microscopy) PMID:23697806
- mkh1 (MEK kinase (MEKK) Mkh1): mkh1delta (deletion, microscopy) PMID:9199286
- mtq2 (eRF1 methyltransferase Mtq2): mtq2delta (deletion, microscopy) PMID:23697806
- mtx1 (metaxin 1): mtx1delta (deletion, microscopy) PMID:23697806
- mub1 (MYND-type zinc finger protein Mub1): mub1delta (deletion, microscopy) PMID:23697806
- myo52 (myosin type V): myo52delta (deletion, microscopy) PMID:23697806
- nak1 (PAK-like kinase Nak1): nak1+ (wild_type, Knockdown, microscopy) PMID:12427731; nak1-5E (amino_acid_mutation, Not assayed or wild type, microscopy) PMID:23394829
- ogm1 (ER membrane protein O-mannosyltransferase Ogm1): ogm1delta (deletion, microscopy) PMID:15948957; ogm1delta (deletion, microscopy) PMID:15809069
- ogm4 (ER membrane O-mannosyltransferase Ogm4): ogm4delta (deletion, microscopy) PMID:23697806; ogm4delta (deletion, microscopy) PMID:15948957; ogm4delta (deletion, microscopy) PMID:15809069
- orb6 (serine/threonine protein kinase Orb6): orb6+ (wild_type, Knockdown, microscopy) PMID:9636183
- osh6 (oxysterol binding protein): osh6delta (deletion, microscopy) PMID:23697806
- pab1 (serine/threonine protein phosphatase PP2A regulatory subunit B-55 Pab1): pab1delta (deletion, microscopy) PMID:23697806
- par1 (serine/threonine protein phosphatase PP2A regulatory subunit B-56 Par1): par1+ (wild_type, Overexpression, microscopy) PMID:11380623
- par2 (serine/threonine protein phosphatase PP2A regulatory subunit B-56 Par2): par2+ (wild_type, Overexpression, microscopy) PMID:11380623
- pck2 (protein kinase C Pck2): pck2delta (deletion, microscopy) PMID:23697806; pck2delta (deletion, microscopy) PMID:9199286; pck2::LEU2 (disruption, Null, microscopy) PMID:8491190
- pka1 (cAMP-dependent protein kinase catalytic subunit Pka1): pka1delta (deletion, microscopy) PMID:7498728
- ppe1 (serine/threonine protein phosphatase PP6 catalytic subunit Ppe1): ppe1delta (deletion, microscopy) PMID:23697806; ppe1delta (deletion, microscopy) PMID:8387356
- ppr10 (protein Ppr10): ppr10delta (deletion, microscopy) PMID:28334955
- pre9 (proteasome core particle subunit alpha 3): pre9delta (deletion, microscopy) PMID:23697806
- ral2 (Ras1-Scd pathway protein Ral2): ral2delta (deletion, microscopy) PMID:23697806; ral2delta (deletion, microscopy) PMID:2586528
- ras1 (GTPase Ras1): ras1delta (deletion, microscopy) PMID:8943016
- rdp1 (RNA-directed RNA polymerase (RDRC) Rdp1): rdp1delta (deletion, microscopy) PMID:23697806
- rga1 (Rho-type GTPase-activating protein Rga1): rga1-GAP (partial_amino_acid_deletion, Overexpression, microscopy) PMID:11737264
- rga4 (Rho-type GTPase-activating protein Rga4): rga4+ (wild_type, Overexpression, microscopy) PMID:11737264
- rga8 (putatiRho-type GTPase-activating protein Rga8): rga8+ (wild_type, Overexpression, microscopy) PMID:14506270
- rho1 (Rho family GTPase Rho1): rho1+ (wild_type, Overexpression, microscopy) PMID:9372443; rho1-V39T (amino_acid_mutation, Overexpression, microscopy) PMID:9372443
- scd1 (RhoGEF Scd1): scd1delta (deletion, microscopy) PMID:31719163; scd1delta (deletion, microscopy) PMID:26941334
- scd2 (Cdc42 GTPase complex scaffold subunit Scd2): scd2delta (deletion, microscopy) PMID:23697806
- skb5 (Shk1 kinase-binding protein 5): skb5+ (wild_type, Overexpression, microscopy) PMID:10593886
- SPOM_SPBC19C2.10 (BAR adaptor protein): SPBC19C2.10delta (deletion, experimental phenotypic) PMID:25373780
- sts5 (Dis3L2-like 3'-5'-exoribonuclease): sts5-7 (unknown, Not assayed or wild type, microscopy) PMID:8886983; sts5delta (deletion, microscopy) PMID:8886983
- svf1 (ER to Golgi ceramide transport protein, lipocalin superfamily Svf1): svf1delta (deletion, microscopy) PMID:23697806
- ubr1 (N-end-recognizing protein, UBR ubiquitin-protein ligase E3 Ubr1): ubr1delta (deletion, microscopy) PMID:23697806
- ump1 (proteasome maturation factor Ump1): ump1delta (deletion, microscopy) PMID:23697806
- vps16 (HOPS complex subunit Vps16): vps16delta (deletion, microscopy) PMID:23697806
- vps32 (ESCRT-III subunit protein Vps32): vps32delta (deletion, microscopy) PMID:23697806
- vps4 (AAA family ATPase Vps4): vps4delta (deletion, microscopy) PMID:23697806
- vps41 (HOPS complex subunit Vps41): vps41delta (deletion, microscopy) PMID:23697806
- ypa2 (serine/threonine-protein phosphatase 2A activator 2): ypa2delta (deletion, microscopy) PMID:23697806

Further genes annotated to more specific terms (8):
- srp54 (RNA-binding signal recognition particle subunit Srp54)
- its8 (pig-N family GPI synthesis protein)
- shk1 (PAK-like kinase Shk1)
- ppa2 (serine/threonine protein phosphatase PP2A catalytic subunit Ppa2)
- for3 (formin For3)
- ags1 (cell wall alpha-1,3-glucan synthase Ags1)
- cwg2 (geranylgeranyltransferase type 1 beta subunit Cwg2)
- bgs4 (cell wall and secondary septum 1,6 branched 1,3-beta-glucan synthase catalytic subunit Bgs4)

Identifier: FYPO:0002380
Synonyms: spheroid viable cell; viable rounded vegetative cell; viable spheroid cell; viable spheroid cell during vegetative growth
Parent terms: is a spheroid vegetative cell; is a viable vegetative cell with abnormal cell shape
Child terms with annotated genes: viable normal volume spheroid vegetative cell (1); viable spherical vegetative cell (13); viable swollen spheroid vegetative cell (2)
